Gene list: PMC2722219__F1
Species: Homo sapiens
Database: Harmonizome dataset PFOCR Pathway Figure Associations 2024
Description: The TSC/mTOR signaling pathway (Pathway Figure Optical Character Recognition, )
Study: PMC2722219
Link: https://pfocr.wikipathways.org/figures/PMC2722219__F1.html
Set type: pathway
Association: protein-pathway associations extracted from figures in published literature
Measurement: association by literature curation

Genes (7):
- IRS1 (insulin receptor substrate 1)
- MTOR (mechanistic target of rapamycin kinase)
- NF1 (neurofibromin 1)
- PTEN (phosphatase and tensin homolog)
- RHEB (Ras homolog, mTORC1 binding)
- TSC1 (TSC complex subunit 1)
- TSC2 (TSC complex subunit 2)
